# Trim33 (tripartite motif-containing 33) (part 1 of 3)

Organism: Mus musculus
Source: TFLink, small- and large-scale evidence

Targets (10570):
Usp12 Ca5a Nt5dc1 Narf Setd6 Sgk1 Rab33b Cdc42 Dnajc25 Sfn Rspry1 Trappc12 Rom1 Chd9 Naglu Akap1 Zfhx4 Fam167b Fhip2a Zfp322a Bola2 Gm8369 Emilin2 Acbd7 Paox
Nme1 Mapk3 Phospho2 Dbp Ticrr Mthfd2 Frat2 Prpf31 Tmem14c Rhbdd2 Rab3il1 Tapbp Sltm Tmem70 H2al3 Clcc1 Rbck1 Helz Rhno1 Ipo9 Aplf Wdr37 Hbp1 Zfc3h1 Srrt
Mtmr10 Col4a2 Copg2 Dhx33 Pon3 Ehd2 Exosc7 Ptpru Tcn2 Cacnb1 Gpsm2 Golim4 Pggt1b Arhgef3 Sf3b2 Ndufaf4 Tmem69 Spata17 Hivep2 Btd Gab3 Zfp553 Eml5 Unc13d Fkbp1b
Polr2k Rapsn Add1 Mpst Timm17a Nr2c2ap Arhgap45 Gtf2i Plekhg2 Tmem41b Marchf5 Mettl3 Barhl1 Hps1 Gm5617 Cd14 Prkab1 Msh2 Nkd2 Gm42878 Itsn1 Prr3 Cd38 Dnajc14 Atp1a1
Nek6 Slc30a9 Litaf Lipn Rab5c Pkib Eeig1 Fap Pomt2 Wdr46 Birc3 Fbxo17 Ccdc73 Rcor2 Ankrd2 Ccdc124 Ddx55 Bbc3 Parp9 Lyz2 Abce1 Zfp282 Ube3c Abcd1 Rnmt
Fam227a Rpf2 Kash5 Tmem82 Pik3r3 Ncam1 Atox1 Nanp Upp2 Mn1 Siae Fez2 Ddx59 Bad Eif4g2 Nelfb Tvp23a Taf8 Tamalin Fbxo46 Aldh7a1 Rev1 Tom1l2 Gbp9 Rpl3
Cyb5a Frmd4a 4930503L19Rik Fcor Mindy3 E2f5 Ftsj1 Golga3 Cfh Zfp11 Rbm12 Nme4 Abcb8 Ccdc57 Cbx6 Dennd1c Erlin1 Dcph1 Cryz Gbp6 U2af1l4 Zfp37 Tmem19 Jmjd4 Bud23
Sec22a Gas1 Rhobtb2 Abi2 N4bp2l2 Hephl1 Psmd6 Kansl2 Zc3hav1 Tmem221 Trmt10b Gipc3 Kif18a Myo1b Meaf6 Thtpa Gpn1 Atl2 Gpcpd1 Bbs9 Cptp Mmp27 Uqcrc1 Nup155 Sart3
Garin1b Plk3 Ift140 Dedd Rpap1 Drc8 B230307C23Rik Frs3 Tpd52l2 Trappc3l Krt6b Gatb Tanc2 Gcc2 Taf1d Glrx5 Gstt2 Eif2a Tmem273 Efr3a Snupn Bdh2 Gtf2h1 Celf6 Eif1a
Pik3r1 Lamtor5 Gstp1 Wrap53 B430305J03Rik Pla2g4a Selenoi Snx20 Ncoa2 Mzf1 Saraf Tram1 Ctnna1 Dtl Sf1 Zfp182 Mtmr3 Metrnl Slc25a11 Gm20532 Sass6 Lrrc58 Gin1 Faf2 Ap5z1
Clk2 Plk1 Eapp Uqcc3 Cd300a Zfp622 Zfp1006 Tlr1 Vdac3 Mrps18b Ppp2r5e Ikbip Rps29 Anapc16 Socs2 Hnrnpul1 Zfp653 Abcb9 Gnb2 Etf1 Fgd6 Dpysl2 Dcaf10 Prkra Cldn7
Mdp1 Plxnb3 Pclaf Sec62 Smim19 Ndufaf5 Atg4c Ppp4r1 Il6st Camk2n2 Eif4h Ttc21a Arap2 Tiparp Ano6 Cenph Uimc1 Pgls Mcph1 Acp6 Catip Usp40 C1qa Klhl18 Acod1
Spc24 Rnf13 Rps11 Commd8 Eno4 Trappc2l Hipk1 Atp5f1a Tfpi Arhgap40 Kctd4 Gpr137 Cldn12 Polr2i Wfdc17 Abcc2 Uba1 Rnasek Pnrc2 Tmsb4x Atosb Tmem164 Spata7 Dedd2 Cep83
Atxn7l2 Nub1 Btbd9 Ssc5d Kbtbd6 Srsf11 Tmem80 Siglecl2 Ctnnal1 Ccnl1 Bpifc Yif1b Gemin5 Bloc1s4 Atad1 Ets2 Ddost H2bc9 Ptprc Zmiz2 Uri1 Abhd11 Serinc4 Ccdc12 Mepce
Ccr7 Whamm Wdfy4 Gde1 Ubr3 Selenow Ccdc127 Kin Cst8 Tppp Shld1 Iws1 E2f4 Itpripl1 Vti1a Pno1 Mkrn1 Adcy9 Vpreb1a Clec4n Baz1a Catsperd Usp54 Apbb1ip Rsbn1l
Atg5 Hdac11 Rrp1b Als2 Cd8b1 Dnajb4 Lactb2 Slc60a2a Cyp21a1 Supt4a Edem3 Zfp612 Pitx3 Rgs9 Mynn Asb10 Trim41 Rad52 H3c2 Stam Ccni Pmm2 Zfp975 Zfp759 Axdnd1
Tesk2 Ahcyl2 Zfand5 Tesk1 Brd4 Tnfsf4 Pex16 C8g Spag9 Rsph1 Isca1 Nprl2 Npff Rps19 Tmem147 Adgre4 Cdc25a Pgghg Cdip1 Speer1f Slbp Rprd1a Pinx1 Noc4l Mbnl1
Usp42 Cdyl2 Parn Ctnna3 Fas Cyhr1 Tasl2 Pecr Cxcl11 Cysltr1 Ptpn11 Atp5mc3 Shc1 Ap1m1 Spdye4b Ccnq Fam170b Mrps26 Gm42688 Pou2f2 Eif5b Mapda Prkcb Fh1 Gbgt1
Erg28 Ubl7 Rab2a Khdc4 Tmem119 Golm2 Mpc1 Tep1 Orc1 Uevld Spg7 Tsc22d4 Septin1 Dot1l Mtr Ddi2 F10 Ewsr1 Acsl4 Med11 Hap1 Cnot3 Drosha Atp5mj Cuedc1
Agbl4 Cirsr Flrt2 Hdhd5 Cox6c Nup210 Catspere2 Cnep1r1 Zfp213 Naa10 Atp6v1h Actr10 Pcbp4 Zfp169 Flii Pdzd11 Dctn6 Apc Rps3 Ncbp2 Rpsa Ciao3 Egfl7 Cnpy3 Cenpl
Arvcf Aspm Pdss1 Nr2c2 Tfe3 Micall1 Gars1 Xylt1 Fastkd3 Ankk1 Tacc1 Cox8a Arl8a Rad1 Mms22l Mmachc Cd226 Adora2b Tec Prkar1b Tm9sf1 Zfp113 Frmd5 Tpst1 Rgl1
Psmg4 Snn Fimp1 Atp5f1b Ube2t Irgc Pgam1 Slc10a6 Sh3pxd2b Ergic2 Ube4b Ccdc159 Rpa1 Ercc6l2 Tnfaip3 Zscan2 Gid4 Srsf9 Lrrfip2 Gnai2 Dctn3 Ceacam2 Unc50 Casp4 Ccl24
Asph Rps6 Asap1 Wee1 Mul1 Ylpm1 BB014433 Ntaq1 Med28 Khdc1c Slco2b1 Ahcyl1 Nae1 S100pbp Gm10718 Wipf1 E130114P18Rik Kat2a Scyl1 Srrm2 Sh2b3 Eed Mrps16 Exoc6b Mfsd12
Atp6v0a1 Phf20 Mrpl47 Slc7a11 H2-K1 Nubpl Pik3c3 Naa80 Akap8l Slc45a4 Nrarp Telo2 Ssrp1 Erp44 Brpf3 Grcc10 Rhoa Fau Fbxo24 Thnsl1 Senp5 Tef Vps33a Appl1 Akr1c13
Vps13d Arhgdia Ntrk2 Dhrs7b Daam1 Slc5a3 Galr1 Ifi213 H4c1 Zfp324 Eif1ad Pms1 Tuba1c Prrc2a Ifitm3 Pald1 Tpm1 Pacrgl Il6 Pcsk7 Zhx3 Wdr3 Dus3l Ydjc Tfcp2
Rps3a1 Mtnr1a Ccdc85b Tmem237 Ndufaf1 Dhx57 Apobec1 Pcmt1 Myo7a Tgfbr2 Prpf4 Echs1 Cd47 Tomm5 Ninj2 Pex1 Atp6v0d1 Sppl2a Garin3 Nif3l1 Depdc7 Nop9 Top2a Rgs9bp Upf3a
Primpol Aph1b Acer2 Msh6 Tbl2 Iqsec1 Lyset Cyb5d2 Ifnar2 Krr1 Ankrd44 Mapkapk3 Gm10964 Snx2 Phkb Med12l Rasa2 Rbm17 Cnot1 Sympk Mknk2 Nup42 Ficd Uqcrfs1 Tspoap1
Stoml1 Ccdc88a Ldha Mbip Yod1 Phtf2 Ppm1f Anp32a Vrk3 Cacng2 Cul5 C5ar2 Rassf5 C1galt1c1 Ctsa Carnmt1 Pnpla8 Gga3 Cenpx Ykt6 Eml2 Ulk2 Poldip3 Rprd2 Zfyve1
D8Ertd738e Cant1 Tmeff1 Anapc5 Oas1b Hemk2 Srgn Vars2 Mff Zfp729a Tfam Alg9 Rtkn2 Trp53bp1 Eif4a1 Ube2b Gadd45b Gemin6 Pole2 Smad5 Smap2 Zfp12 Trpm4 Klhl22 Depdc5
Atg9a Pheta1 Zcchc17 Gdpd3 Isg20l2 Dnph1 Stag2 Lasp1 Pik3ip1 Pask Usp10 Rps6kb2 Kif1b Mapk7 Pcgf2 Figla Emc2 Tns1 Pex3 Pkn3 Clec4a4 Ndufb10 Arhgdib Pura Papolg
Arhgef1 Mipol1 Tomm22 Tnfaip8l1 Prss51 Naa50 Pex6 Lmbr1 Mis18a Hnrnpr Trim25 Sbf2 Gm21969 Ap1b1 Gosr2 Mtfmt Stard6 Zfp786 Vat1 Rmi1 Cep20 Eif2b4 Scpep1 Spata1 H1f5
Ifit3b Tbc1d23 Tfdp2 Hps5 Tnfrsf9 Natd1 Tnip2 Mgst2 Pot1a Fbh1 Kpna3 Nckap5l Il12rb1 Tmem127 B2m Gemin8 Gimap6 Ms4a7 Scyl2 Dusp14 Myo1c Rmdn3 Ptpn9 Vmn1r4 Hbs1l
Cdpf1 Ndufv3 Ppp3cb Lhpp Samd13 Zfp39 Gpam Pdcd6ip Ppfia4 Dnajc27 Gak Apba1 Bin2 Nfat5 C3ar1 Ano7 Esf1 Vta1 Api5 Creb3l2 Bcar3 Rpgr Scmh1 Ap2b1 Pxylp1
Ncapd2 Mpg Amn1 Pcnt Slit3 Cdk6 Def8 A430033K04Rik Cstf1 R3hcc1l Erbb3 Siah1b Rit1 Noa1 Cbfa2t2 Vps37d Paxbp1 Scamp3 D16Ertd472e Myd88 Hycc1 Srebf1 Ffar4 Snx21 Tmem63b
Itpr3 Pemt 1600014C23Rik Bms1 Hspbp1 Slc2a1 Pcdhgc3 Rwdd4a Rem2 Tigar Mrpl45 Serp2 Pfkp Twnk Psmg1 Mfn2 Mme Pet100 P2rx3 Poc1a Fgfr1op2 Sorbs1 Abcd2 Zc3h11d Tysnd1
Brpf1 Ovca2 Map2k6 4933408J17Rik Pabpc1 Zfp668 Agbl3 Cuedc2 Nr1h3 Alg14 Tspan6 Ski Bin1 Cenpn Aurka Tmem245 Zfp608 Mbd5 Ston2 Coa7 Zmat2 Surf1 Kif9 Elmo2 Xdh
Rab6a Gm28047 Dcst1 Ap3b2 Zfp202 Niban3 Lars2 Atrnl1 Crkl Tefm Txndc9 Ralgapb Scyl3 Vmp1 Uqcr10 Sugp2 Zfp619 Slc25a12 Uhrf1 Tmem50b Mcm3ap Lamb2 Zfp933 Lrrc24 Foxm1
Ctss Gskip Pafah1b2 Sub1 Ell Fra10ac1 Nasp G6pdx Tcea1 Taf4b Arhgef9 Vapb Setd7 Dusp7 Slc26a11 Zscan21 Tbl1xr1 Med17 Ccr4 Madd Cwc25 Zbtb4 Zbtb48 Dstyk Samsn1
Akap4 Kctd7 Lbhd1 Ppp1r3e Tnfrsf1a Dnajc2 Cyld Ddx18 Amigo1 Ube2q1 Pex7 Prdx3 Limd1 Knop1 Celsr3 Vezt Cnst Clcn5 Alox5ap Rnf220 Sgms1 Ccdc150 Bora Fxn Gm10717
Xrcc4 Galt Spdl1 Eif1 Tc2n Ube2g1 Plaur Ccdc91 Arl11 Synpo Armc1 Ric8b Myl2 Uxt Tspan13 Ccdc122 Inpp4b 2810021J22Rik Mob3c Pds5a Zdhhc7 Cfap77 Ruvbl1 Gng7 Usp5
Marchf8 Usf1 Pld3 Nsun6 Senp7 Pogz Pik3ap1 Per3 U2surp Anxa4 Epo Atxn2l Rpl29 H2ac12 Pmm1 B4galt2 Igfbp4 Vps52 Bfar Smim14 Unk Ptp4a2 Alkbh7 Cnksr3 H1f2
Mpv17l2 Zranb1 Rpain Crtc1 Nudt13 Ccdc90b Rbm15 Ctnnb1 Uggt1 Nes Nrip1 Erlec1 Spag5 Epn1 Il17f Med26 Trrap Nsmce2 Nfxl1 Gpr137c Npepps Cnp Lrrc10b Tlr9 Ttll1
Trbv1 Sdhaf4 Plekho2 Tnnt1 Limd2 Slc30a5 Ndufaf8 Igf1r Plscr3 Itpr1 Prr29 Zbtb6 Pea15a Antxr2 Sumo2 Aftph Slx4ip Kif5b Fastkd1 Rdh13 Srsf10 Tgfb2 Znrd2 Ttll5 Dynll2
Plppr2 Apobr Trmt2a Cd53 Ccdc107 Cops7b Etfbkmt Tmem33 Igsf9 Or2b11 Pxk Sbno2 Brat1 Jmjd8 Megf9 Sesn2 Psma7 Atl1 Cebpb Fmo1 Etfrf1 Strbp Rmdn1 Spz1 Gpr119
Gimap8 AF366264 Actn4 Tchp Wdr6 Atg14 Rbm19 Gk5 Acat1 Exosc9 Cluh Tmem60 1700010I14Rik Mtarc2 Sf3b3 Srgap2 Trappc5 Wiz Rab4a Zkscan6 Ccdc25 Coq7 Entrep3 Rint1 Gnb1l
Rab12 Eif4ebp1 Mybbp1a Raly Barhl2 Btbd8 Rnf121 Brwd1 Zfp385c Rusc1 Exd2 Entpd5 Crybg1 Mnat1 Osbpl9 Dnaaf19 Cstdc2 Mphosph6 Myo1e Vcan Btg2 Apbb3 Adcy7 Ugcg Rbm3
Pou2f1 Chmp1b2 Zbtb11 Plgrkt Ptma Aspscr1 Atp2a3 Ybx3 Arpc5 Atp5f1e Oma1 Osbp Pomt1 Thbs1 Aldh1l2 Vav3 Mtnd2 Arl4a Plch2 Lfng Mtf1 Chmp3 B4gat1 Tpp1 Rnf14
Tlr4 Suz12 Siva1 Rpia Ube2e3 Tmx3 Zdhhc5 Mrm2 Sod1 Sipa1 Smim33 Cnksr1 Epg5 Taf1a Sap30l Cwc15 Dek Tyms Mtx1 Coa4 Fxr2 Zyx Irx2 Prdm15 Sec22c
Phf11b Rftn1 Cndp2 Rnf168 Il2rg Tcea2 Baz1b Arhgef40 Pstk Hace1 Pgd Coq8a Tnfsf13b Zbtb1 Plxna1 Zfp64 Eva1b Idh3a Rgs2 Sec11a Palm Lzts3 Zbed3 Slc39a10 Trp53inp1
Irak1bp1 Cop1 Smyd5 Arrdc4 Axin1 Lpin3 Myo10 Zfp689 F8a Dhx32 Arhgef2 Zfp68 Mpz Klf4 Insr Mnt Gpr180 Supt5 Il17d Nkiras2 Slc25a17 Slc39a4 Rbm10 Ostm1 Gm20708
Actr2 Sppl3 Jmjd1c Zfp825 Pgrmc1 Smarcb1 Ddx60 Trappc6a Ranbp6 Pycr1 Nhlrc3 Tbc1d7 Pmpca Zyg11b Eef1b2 Msrb1 Xpot Olfml3 Tmx4 St13 Rogdi Med31 Cep55 Dgkd Gm20521
Topors Ndufaf7 Timm50 Celf2 Hadhb Fam161a Snrk Ptcd3 Wdr47 Szrd1 Slc39a3 Aldh16a1 Fbxo7 Cep57l1 Nsl1 Rnf5 Prkn Ptprz1 Dhx34 Zfp28 B3galnt1 Nrp1 Trib1 Apip Tinf2
Zswim9 Zfp36l1 Tex30 Kdm4b Cstl1 Brix1 Ncbp1 Dnajc16 Akap10 Tsen15 Ccdc180 Ypel1 Tmem144 Hcfc2 Idh3b Proser3 Dut Slc25a16 Mrps10 Zfp994 Slc25a19 Prmt5 Numb G2e3 Apobec3
Cep104 Sla2 Zfp709 Psmd14 Eogt Parm1 Fip1l1 Calr Echdc1 Ube2ql1 Ldb1 Asl Diras2 Cbl Speer1d Znrf1 Ttc39a Acaa1a Pcnx4 Larp4b Arfgef3 Slc12a9 Ablim2 Cpap Coq4
Rell2 Tmem214 Zbtb7a Tmem143 Uba2 Bid Atg7 Atg5lrt Soat1 Zmym1 Nrros Tmem150a Tmem169 Pla1a Galnt7 Itih5 Slc19a2 Trappc3 Akr1b10 Nt5c3 Arap1 Vamp5 Rgmb Phf6 Dvl1
Adprm Smc5 Pbx4 Zfp819 Nos2 Hhat Lsg1 Prdx4 Rbm45 Mid1ip1 Fhl3 Rnft2 Gtf2ird1 Pgbd5 Dleu7 Rfc1 Map4k4 Fabp5 Cherp Fgd4 Iscu Prdx1 Mypop Angpt2 Mrgprf
Pde8a Med29 Nle1 Stat6 Camkmt Eef1akmt3 Epha1 Pgam5 Arid4a Ccdc87 Tsc22d3 Mgat2 Pafah1b1 Pip5kl1 Taf1c Tapt1 Depdc1a Oas1c Cwf19l1 Midn Cept1 Birc2 Slfn5 Acvr2b Rpl23
Ice2 Kras Cst7 Snx29 Rps15 Elk3 Cog4 Rab5if Ell2 Foxp2 Hcfc1r1 Nudcd2 Mrpl42 Rfc4 Tmem165 Homez Cdk4 Odad4 Or4c15b Maf1 Impact Nadk Tmem240 Tufm Apbb1
Mrpl10 Urb2 Lrp10 Rpl22 Amd1 Usp35 Zfp708 Tmem106b Trib2 Hprt1 Cacnb2 Bpi Drc2 Vasp Wdr59 Plaa Rnh1 Acad12 Rnf181 Rnf113a2 Sin3b Nfkbia S100a8 Itpkb Ptbp1
Smarcad1 Mthfd2l Mef2a Hectd3 Nmbr Cfap20dc Lemd2 Sh2b1 Ralgds Irf5 Vcpip1 Kbtbd2 Arhgef19 Pi4ka St8sia1 Cited2 Snx12 Ttc16 Stx4a Poglut2 Gtf3c2 Csnk1g1 Ddt Ccdc88b Atg13
Rrn3 Sgsh Armc8 Sco1 Ankrd10 Usp25 Ywhag Znhit6 Capn15 Phb2 Cyth1 Bcl2l1 Arpc1b Zbtb32 Pigf Pola1 Klf13 Ankrd26 Cdc37l1 Micu3 Mettl16 Ctrc Tbx3 Psme2 Ptp4a3
Nemp2 Lgals1 Scfd1 Rufy4 Kmt5c Ap3d1 Oard1 Raf1 Fbxo32 Sft2d1 Smdt1 Ralgapa1 Atp1a3 Atxn2 Nfya Mtm1 Ifi207 Clspn Hlf Ndufc1 Grb10 Ier2 Sun1 Zfp184 Dact1
Synrg Zfp109 Lrrc20 Nlgn2 Abcc10 Lars1 Sec24a Fbxo47 Tedc2 Ska2 Dnajb5 Adtrp Ccdc181 Rps25 Rcsd1 Pon2 Lzts2 Snai1 Nfkbid Atpsckmt Cnot11 Pierce2 Zfp787 Prcc Zfyve19
Ddx50 Txlng Plekho1 Mzt1 Btbd2 Ddx23 Timm8b Inpp5a Nelfcd Antxrl Gm16253 Hbegf Prmt2 Map10 Atp8b5 Mycbp Keap1 Vps26c Rnaseh2b 1110004F10Rik Cactin Naip5 Gm29427 Kat8 Galns
Dusp12 Ccin Lipt1 Zfp354c Skic3 Ahctf1 Dus4l Ube2k Rras2 Rbbp5 Smg1 Gcc1 Eml3 Tshz3 Acly Rest Fhit Btbd1 Elob Kit Pold2 Gtpbp8 Wnk1 AU041133 Ipo8
Ctxn2 Sp110 Tmem115 Cspp1 Slc39a13 Snrnp40 E2f6 Dnm1 Vamp1 Gemin2 Rif1 Acsf3 Sidt1 Dvl3 Anapc4 Ankrd42 Trappc4 Oscp1 Ppm1d Msh5 Tmem160 Necap2 Prdx5 Nradd Dclre1b
Nek4 Zscan29 Trim21 Dele1 Kif11 Nus1 Pkd1l3 Gli1 Myl6b Crtc2 Psmd8 Lgals9 Chmp2b Rasd1 Ints14 Prr14 Ccdc71l Pdap1 Shprh Serpine2 Llgl1 Ppp6r1 Vapa Top1 Eng
Vps16 Mdc1 Ralbp1 Bloc1s6 Arv1 Ric8a Dlg1 Polr3c Trim36 Dhx16 Abr Mcts1 Rrm2b Hexim2 Clcn4 Tomm40 Atf4 Echdc3 Abhd17b Gipc2 Vim Ogg1 Mrps18a Anln Upf1
Baz2b Slc7a1 Sema4d Synj2bp Hsbp1 Zfp866 Slc26a9 Ypel3 Zdhhc6 Rnf144a Dimt1 Chuk Zbtb45 Gins1 Noc3l Snd1 Kmo Alkbh8 Kdm4d Tnfaip2 Mcm3 Tex55 Ash1l Oxsm Mitd1
Slc35b2 Hepacam2 Rad23a Tmem86a Psmd1 Kbtbd11 Erap1 Rfwd3 Spata31e2 Nat8f1 Lsm14a Trim12c Oga Mrpl44 Nup50 Cox7c Mtif2 Vps36 Cwc22 Prxl2c Cln8 Casp1 Hmgb1 Blvra Rock1
Dntt Gm9903 Srsf5 Mmd Clcn2 Castor1 Sec61g Magi1 Cdc14a Smarcal1 Myl6 Rhbdd1 Zfp207 Sms Rabif Tnfrsf12a Nfe2l3 Dapp1 Pgk1 Tnfsf12 Pcnx2 Lrrn4 Tubgcp5 Gpsm3 Fosb
Tent5b Bsn Faap20 Asgr2 Plec Fhad1 Cimip3 Spry2 Haspin Kdm5a Pde12 Hist1h2ap Wfdc3 Gad1 Rragb Glyr1 Trmt5 Nfkb1 Chmp5 Sgsm2 Rara Fadd Acy3 Scaf11 Id2
Fbf1 Wwp1 Smarca4 Srek1ip1 Phospho1 Scnn1g Bst2 Chac2 Ppp1r12c Ppp1r35 Gstp3 Cpne1 Cbr4 Cask Ntpcr Rnf182 Lrch3 Hltf Crlf2 Pde4a Map3k6 Mon1b Sf3a1 Lyrm1 Itfg2
Itgb2 Asb6 Carm1 Etaa1 Kif15 Msmo1 Plekhh1 Or6e1 H2ac7 Pard3 Amer1 Cnppd1 Slc15a3 Arl5a Fam13b Man2b1 Dpf1 Rbms2 Ctsk Cpsf3 Nob1 Taf5l Qsox1 Egln2 Slc35a5
Hsp90ab1 Glcci1 Acat2 Stpg1 Dact3 Tsga10 Angptl2 Nip7 Cxcl2 Dusp22 Dok2 Cep152 Mpnd Tmem229b Zfp40 Cemip2 Rab3a Frg1 Sfxn2 Relt Rfng Arl5b Smurf2 Lsm10 Il2rb
Tgif1 Dhodh Ppfia3 Rsf1 Tlcd2 Pet117 Tbc1d24 Snx27 Dbnl Gpd1l Avil Psmc6 Rbm33 Nmnat3 Map2k3 Bnip3l Srpk1 Rela St7l Stn1 Srsf4 Otud7b Pola2 Ccr5 Zfp536
Gli2 Gm8206 Kif2a Pcid2 Tmem243 Ndufb7 Tent2 Sec24c Ccdc185 Sap30 Tmem223 Ndufaf3 Rc3h1 Vps4a Tubb5 Mrpl38 Pa2g4 Cytip Acp2 Entpd1 Bcl2a1b Mettl9 Zfp90 Spint1 Gm28053
Syne3 Selenbp1 Pik3cb Vav1 Rabepk Gm9776 Tnrc6c 2310061I04Rik Mrtfa Zfp580 Sult2b1 Cfap298 Mrs2 Cdk9 Sstr4 Klf16 Ddx20 Paqr3 Mdh1 Phyhd1 Rpp21 Tra2b Pphln1 Cd160 Pskh1
Xpo6 Diaph1 Cyp2ab1 Selenot Bcl2l2 Khsrp Crip2 Fryl Xpo5 Cfap20 Havcr2 Ndufv1 Ube2f Sgf29 Gfod1 Mrc1 Timm21 Brip1 Ttbk2 Dusp5 Psip1 Spc25 Vezf1 Creb5 Ep300
Syngr1 Usp15 Pradc1 Mdh2 Hemgn Tnf Ints4 Cep135 Pja2 Cdk16 Cast Psmd13 Ltbp2 Vps41 Slc9d1 Nme6 Ndufb5 Ogfod2 Fmnl1 Slc38a2 Setdb2 Cdca7 Rell1 Or2t43 Tpi1
Hgfac Usp4 Hsd11b1 Gpr155 Thumpd2 Mars2 Paqr7 Gng12 Slc25a15 Brox Psma1 Simc1 Cfap52 Trpc4ap Rad21 Tnrc6b Zfp953 Lgals3 Zfp764 Fam131a Vcl Mbtps1 Cep97 Slc52a3 Hsd3b7
Ldlrap1 Adora2a Mettl28 B9d2 Ppp2r3d Nusap1 Zfp146 Lrpap1 Acot7 Lca5 Aicda Tbkbp1 Wdr82 Ppp2r2b Saxo1 Pi16 H2-Q4 Mrpl58 Becn1 S100a4 Acd Tmem219 Wdsub1 Selenoo Bivm
Ust Lmnb2 Peds1 Adamtsl4 Nedd9 Chfr Tm7sf3 Hnrnpa2b1 Cand1 Tmem38b Ino80b Map3k11 Uqcc4 Sp4 Lgals8 Ube2d1 Cyp2s1 Zbtb39 Tlx2 Mageb3 Hsdl1 Med4 Pcgf1 Dnajc24 Serpinb8
Ubtd1 Eif1b Nav1 Vps28 Gpatch3 Sacm1l Xrcc2 Entpd7 Nlrx1 2210016L21Rik Ccdc9 Pi4kb Efemp2 Rap1gap Slc18a1 Slc6a9 Upp1 Rcan1 Spast Gm5475 Asic3 Bcl10 Ippk Akap13 Lypla2
Cdk11b Cog7 P4ha1 Adh5 Jak2 Afmid Ubxn2a Zfp954 Prc1 Cxcl14 Dst Rrp7a Ndufa3 Nadk2 Mocs3 Rabep2 Syp Mapkap1 Sft2d2 Acsl1 Dhdh Gstm4 Atp6v0e Ifit1bl1 Cfap126
Washc4 Slc12a4 Mapk1 Mki67 Ppwd1 Tiam1 Rufy2 Cyrib Fbxo42 Kdelr3 Drap1 Sdha Ppcdc 4930524J08Rik Cdc50a Rad54l Tubg2 Smim10l1 Dolpp1 Naa35 Wbp11 Psma6 Septin11 Wasf1 Zkscan17
Slc43a1 Xpnpep1 Efcab11 Mrps22 Nol4l Cflar Akr1b8 Pex14 Swt1 Ube2l3 Garin5a Kif24 Rev3l Rreb1 Pnn Ppt1 Amz1 Pnpla3 Prkch Agbl2 Pole4 Sec16a Card10 Cenpc1 Nt5e
Ccl22 Taf1b Tmem177 Lrrc66 Cdk5rap3 Fam193a Tor3a Mbd2 Rps18 Ube2e2 Trim68 Ift122 Trim14 Gtf2h4 Rab34 Siglec1 Adam34 Plekhg5 E2f8 Ddx42 Dnase2a Fem1c Kif21b Gatc Pcyox1l
Ndrg1 Asxl2 Rnf7 Sco2 Misfa Tmem191 Cnot9 Stx7 Pik3c2a Rnps1 Hgs Malsu1 Mapkbp1 Ppp1r2 Ncoa1 Ifi209 Il6ra Orm1 Smim29 Derl2 Slc38a6 Cdkn2b Kcnk2 Gtf3a Setd1a
Nop16 Naa25 Txndc17 Med20 Lcp2 Nudt2 Mgat4b Prkcd Bnip3 Srbd1 Fubp3 Arl1 Josd1 Mis12 Cd84 Hibch Hexa Tmppe Prtn3 Mob1b Mrpl18 Xpo7 Impdh2 Senp2 Ly6e
Tecpr2 Arl6ip6 P2rx6 Homer1 Vps51 Zfp142 Ormdl2 Ccl2 Pcm1 Med24 Nagpa Sec13 Lhfpl2 Fbxl18 Cenpp Timm10b Col13a1 Thap12 Brca1 Mgat5 Slfn4 Ccnyl1 H2-DMa Tmem278 Fkbp1a
Trav6n-6 Ing2 U2af2 Megf8 Snrpc Samd1 Gsn Afg3l2 Ppp1cc Coq3 Ccl9 Zfp882 Cux1 Sdf2 Atp8b2 Lyrm4 Tvp23b Pou4f1 Cd320 Eif4e Tet3 Fbxw9 Myl12a Nup153 Pdia6
Ap5m1 Plcb3 Bfsp2 Oxnad1 Mrps28 Lnpk Naa16 Rsl24d1 Pdzd9 Zfp457 Gpalpp1 Pacs1 Mt1 Zfp9 Phf10 Epm2aip1 Mesd Maskbp3 Sgtb Zfp800 Dnase1l3 Rabggta Stx12 Mrps30 Gh
Sertad1 Zswim5 Pnrc1 Chd6 Armcx6 Dpep2 Hmox2 Rps13 Gzf1 Tmem184b Kif5c Il1rap Pate2 Coq10b Atpaf2 Gabpb1 Tmem184c Erh Dnmbp Fam72a Blm Faf1 Cars1 B3gnt2 Uaca
Ang Dixdc1 Rfesd Tnfsf18 Col9a3 Snrpg Btbd6 Cd28 Blvrb Zmat3 Ap5s1 Dclk1 Ndufa2 Foxj1 Abhd12 Nlrp3 Lrrc72 Bcam Tmcc3 Ttc17 Nol8 Flt3l Ift70a1 Astl Impdh1
Tfap4 Noc2l Psen2 Engase Cog5 Aip Bbx Il7r Prelid1 Lsp1 Tmem50a Ikbkg Tmem230 Hsdl2 Npat Grep1 Sclt1 Zmat1 Copz1 Polr3gl Wdr4 Mta2 Snrnp70 Crcp Kctd13
Mtmr12 Dlg2 Mycbp2 Ttc34 Nsfl1c Ube2o Lsm6 Alg3 Numbl Vamp8 Snapc5 Kif16b Cnot6l Gbp5 Ube3a Rad51d Anxa11 Hdac4 Uqcc2 Cftr Zfp655 Hspa8 Dpy19l4 Gadd45a Snx10
Nol11 Ccnb2 Agfg1 Gtf3c5 Gdpgp1 Ngdn 2310022A10Rik Ldlr Ipmk Ddx39b Tmem138 Rpl36a Ppih Slc27a2 Dkc1 Apeh Rps26 Trip4 Lpcat2 Card19 Eya3 Zxdc Grik4 Ubap2 Ubash3b
Scamp4 Bcl9 Derl1 Ghitm Sec24b Tada2b Slc9a4 Polr1e Elapor1 Hint2 Aldh8a1 Cript Slc68a1 Prox2 Cep128 Garre1 Agl Nsa2 Ikzf5 Nmnat1 Taf5 Arhgap39 4930519G04Rik AU040320 Hmga1
Garin1a Cbr1 Cope Syngr4 Cct5 Aqp11 Prepl Tagap Eef1akmt4 Smn1 Gramd4 Pcdhgb6 Fam220a Pak1ip1 Cenpu Spin1 Spout1 Pum2 Abl2 Chtop Hycc2 Dnajb14 Ptprk Dnajb2 Sumo3
Esyt2 Wdcp Ankrd13a Dagla Naa30 Slc2a4 Prkdc Mrps35 Tsacc Bag1 Scn1b Zfp82 Slc39a8 Tnfrsf17 Zbtb25 Svbp Ttc39d Trim46 Sult6b1 Cers6 Sardh Helq Mtnd4 Acad10 Rab23
Cd86 Gbp8 Rcc2 Fam90a1b Timm22 Surf2 Myorg Zfp35 Slc22a21 Dido1 Smpd1 Smc4 Rab11a Cirbp Nop2 Ctsd Tmem97 Aida Wnt7a Zfp790 Polr2l Tor1a Pkn2 Mmaa Ccdc162
Arhgap9 Rab11fip3 Fibp Cnih1 Mapre3 Wdr55 Slc16a14 Kif14 Parp4 Nt5c2 Zc3h14 Rae1 Hcfc1 Csta3 Exosc10 Tmtc4 Kctd11 Zfp61 Rab3ip Lif Immt Stxbp2 Mpv17l Erich1 Cenpw
Dennd10 Mllt1 Ddit3 Mef2d Etv5 Wapl Otud1 Ints6 Coil Nmi Ccdc77 Llgl2 Snapc2 Glipr1 Ppm1a Rpl32 Smim11 Lrif1 Frat1 Ccr3 Pigc Fam124b Eps8 Slc1a4 Furin
Atp7a Kcnab3 Ankrd24 Rundc3a Bud13 Pink1 Atp6v1e1 Sirpa Wdfy2 Mkks Ahrr Ptpro Golgb1 Gm43720 Atf3 Dhrs1 Dck Slc35f5 Rplp0 Tprg1l Fancc Ndufb4 Dicer1 Ifi27 Tnfsf9
Arid2 Mkrn2 Mplkip Srpk2 Utp25 Pcbd2 Wbp2 Ecpas Rnf126 Camkk2 Kcnab2 Tmx1 Gm14137 Lipa Klhl20 Folr1 Spred1 Rps6ka2 Slc25a45 Dcaf15 Ipo11 Mlst8 Rer1 Cebpe Slc22a4
Hadh Crk Sephs1 Vma22 Slc35g1 Trgv7 Fbxw4 Zfp120 Zfp597 Cdc16 Nfe2l2 Patl1 Slirp Gcat Pdlim2 Hpn Nwd1 Zc3h8 Fam227b Nbeal2 Chrac1 Lpcat4 Otub1 Asb15 Klhl21
Scn3a Wnt10b Fcsk Nptn Zcchc10 Csta2 Xylt2 C1ql4 Thyn1 Ubc Rnf111 Dnah17 Isyna1 Adamts6 Stxbp4 Cd300lf Dhx37 Osbpl7 Borcs5 Necap1 Ctnnbl1 Harbi1 Rbx1 Maged1 Rap1gds1
Srsf3 Trim27 Pja1 Gm29094 Cdt1 Hacl2 Yju2 Amigo3 Serp1 Nckipsd Lix1 Lhx9 Nup205 Tmub1 Cds1 Lrig2 Cldnd1 Asap3 Fhip1b Gpr18 Gas2l1 Rab20 Rad9a Zfp575 Arrdc2
Cd180 Syn1 Crim1 Xpo4 Slc35f6 Noct Nectin3 Ticam1 Sypl1 Rbm48 Dop1b Zfp935 Rpl36 Fam120c Nlrc4 Hnrnph1 Abca3 Rad23b Rfc2 Lzic Bbs10 Miip Stpg3 Mtpn Me2
Ankib1 Psmc3 Mrps7 Ankrd39 Nap1l1 Timp2 Rab3d Marchf7 Anapc11 Eme2 Sp100 Rab43 Zfp607b Atr Actb Pgrmc2 Ankrd50 Tarm1 Unc119b 1810024B03Rik Abca2 Cep85l Dync1li1 Fkbp14 Arhgap33
Gpr12 Zfp467 Gnl3 Wdr41 Pitpnm2 Syvn1 Mfap1b Gpank1 Rad51b Klhl11 Mgl2 Msto1 Nfkbib Psme4 Arhgef10 Frmd4b Znfx1 Rbl2 Adamts17 Zfp948 Slc25a20 Trbv12-1 Lrriq3 Ybx1 Gatad2b
Fam181a Riox2 Nek1 Pctp F3 Zfp606 Rpa3 Bacc1 Fbxo28 H2-Q10 Slc16a6 Zfp788 Ufm1 Thra Ankrd40 Sys1 Arhgef17 Comtd1 Pcdhgb5 Tnfsf10 Prkag1 Uap1 Uqcc6 Csde1 Senp1
Zbed4 Rps19bp1 Tm9sf3 Xaf1 Atmin Flywch1 Mtbp Ca7 Hspa13 Cxcl10 Tmc6 Nfyc Hinfp Katnal2 Adam8 Dguok Pgs1 Sat1 Pomp Irf2bp1 H2bc12 Kctd2 Ifitm6 Cnih4 Wdr36
Qpctl Bysl Hrh1 Csf3r Lhx2 Ranbp3 P2ry10b Eefsec Aamp Celf1 Zc2hc1a Prkcsh Cdkl4 Stat5a Gm5464 Pla2g5 Acad11 Sec61a2 Ferry3 Cmtm3 Ppox Rdh16f1 Gm29609 Aig1 Dbf4
Nbeal1 Nt5dc3 Egr3 Grhpr Rps14 Vcf1 Coa6 Cul1 Pigz Dlgap5 Polm Pycard Arid3c Acp5 Pigt Slc35c1 Spcs3 Tmbim1 Tmem39b Rnf214 Pdhb Zfp791 Cox7a2 Pikfyve Dynlt3
Yipf1 Gem Cyp4f13 Tmem41a Cmtr2 Hira C1qtnf6 Dbndd2 Tnpo3 Trp53rkb Cage1 Rab15 Zfp451 Arhgef15 Tubal3 Ifit1bl2 Trim28 Rbm18 Cfl1 Nup43 Srp19 Slc72a1 Prkag2 Rilpl1 Chek1
Vps53 Gm43738 Lrr1 Ubl3 Apoo Grpel2 Oasl2 Trp53i11 Metap1d Cep95 Khk Tsen34 Cmc1 Dusp1 Pitpnb Asrgl1 Rdm1 Myh10 Pptc7 Hyou1 Hdgf Pdgfa Emg1 Mthfs Plcxd2
Polr1g Nphp3 Izumo1 Gm20390 Epn2 Itga5 Herc3 Tmem120b Stk40 Eml1 Vnn3 Pten Timm17b Hat1 Taf6 Camk1d Carf Ska3 Hectd4 Washc2 Nck1 Flot2 P3h1 2510039O18Rik Xk
Commd2 Capn7 Wdfy3 Haus6 Dennd2d Deptor Arid3b Zfp958 Tmem125 Ubn1 Ccdc6 Galk2 Lig3 Zfp637 Zfp26 Poc1b Slc2a6 Zzz3 Retsat Akap8 Cfl2 Lekr1 Vma21 Cnot12 Cd63
Slc37a2 Uqcc5 Heatr6 Sema6c Rpp14 Slu7 Rps12 Rasal2 Zswim8 Rufy1 Dscc1 Lrrc8c Gorasp2 Spaca6 Arl2 Riox1 2310034G01Rik Habp4 Tada1 Prpf3 C130050O18Rik Zfp516 Leng8 Pbrm1 Cd40
Dnm1l Usp1 Tango6 Ago3 Zfp583 Terf2ip Clpx Cog6 Uckl1 Gprc5c Actn3 Siglec15 Zbtb38 Rrp1 Alg2 Stab1 Cfdp1 Ptbp3 Gfm1 Cnr2 Ms4a6b Eif4ebp2 Blnk Lrrc40 Gm10720
Fam76a Hcls1 Fam149b Cox11 Tyw1 Zfp541 Ca9 Rbm25 S100a11 Gba1 Hspb6 Med1 Dffa Irf8 Poc5 Ccdc126 Zfp560 A930003A15Rik Oas3 Usp36 Slc25a14 Paip1 Rplp1 Krt86 Lias
Dennd4c Naa38 Nrep Dpp3 Morc2a Ctr9 Prss36 Fis1 Fbxo6 Cnnm2 Glis2 2410002F23Rik Asah1 Fuca2 Ccdc82 Slf1 Fam53a Abhd16b Dalrd3 Cdca5 Mapk1ip1 Bzw2 Mapk1ip1l Rasgrp1 Nelfe
Micu2 Tmem203 Gm20518 Ubald1 Sdad1 Ccnt1 Atg4a Stimate Shkbp1 Slc16a1 Cd2 Arhgap35 Zmynd15 Ube2g2 Zfp189 Eif2ak3 Ess2 Ankrd16 Dkkl1 Tgfbr1 Arl6 Slfn2 Tcf7l2 Shank2 Eid1
Tsnax Tnfaip8l2 Cpped1 Prmt9 Chit1 Phf8 Cacybp Chp1 Slc6a21 Pgap3 Dusp23 Spag6 Ptges2 Mrpl40 Nr2c1 Zfp281 Foxd2 Pla2g7 Rusc2 Caprin1 Gnl1 Scap Cep76 Cux2 Uba7
H2bc3 St3gal4 Cdkn3 Tusc3 Fbxo48 Tob2 Hdgfl2 Hif1an Spink10 Polr3e Cyp2u1 Hebp1 Bag4 Mtcp1 Pvr Pik3ca Tbrg1 H2ac8 Hapln2 Tnfaip8 Slain2 Tmem109 Sdc3 Mtf2 Rrs1
Apmap Eif3f Pnpla7 Wdr76 Tuba1b Dnajc13 Cct2 Timm44 Dhx29 Dhx15 Arl2bp Golga1 Sycp3 Adar Exd1 Nfkbil1 Ppp2r3a Rnf34 Srrm3 Myo9b Lpcat3 Dzip3 Smyd1 Foxred1 Ccdc191
Ptpra Zfp511 Uba5 Hyal1 Icam2 Cdipt Zbtb18 Cstf2t Tmem64 Yeats4 Zkscan3 Gpkow Supt7l Nras Syt11 Smurf1 Fbxl4 Prickle4 Rlf Slc25a22 Spmip7 Snx25 Farsa Elmod3 Gprc5a
Klhl2 Fmc1 Adk Cct8 Plekha8 Dis3 Zfand6 Ccdc171 Prep Irag2 Slc25a32 Gtpbp10 Lmf2 Rb1cc1 Prkrip1 Fosl2 Matn3 Slc9a5 Plekha3 Egr1 Higd1a Or2y1 Slc11a1 Pyroxd1 Ppp2cb
Micos10 Dusp10 Zmynd19 Dazap2 Mctp2 Calu Gmcl1 Acy1 Ocel1 Dcaf12 Snrpa1 Gtf2f2 Mx2 Zfp740 Nol7 Ttc27 Grn Ldhc Rpl27a Neurl3 Zfp358 Csnk2a1 Cmklr1 Mks1 Timeless
Tex10 Serf2 Napb Ntmt1 Vsig8 Tmcc1 F8 Rasgrp3 Prpf6 Nomo1 Mtrf1 Btg3 Stx16 Eri3 Net1 Gdpd5 Zfp273 Mapk6 Sdf4 St8sia6 Lrrcc1 Bcorl1 4930408O17Rik Hilpda Chchd3
Dtwd1 Stk25 Des Ptafr Diaph3 Pcgf3 Runx3 Ptprs Ift88 Cspg5 Ms4a1 Cp H2bc4 Stxbp5 Ddx24 Gimap1 Irf9 Arfip2 Dnai1 Bbs4 Mier2 Kcnc3 Nsun4 Usp34 Brf2
Cldn4 Casz1 Arhgap21 Dusp4 Pan3 Ak3 Slc48a1 Olr1 Msantd2 Abhd17c Nrxn2 Gm5148 H2ac4 Elovl3 Jpt2 Vps50 Lancl2 Sipa1l1 Wdr83 Cep250 Sec14l2 Sh3bgrl2 Stk36 Usp14 Map1lc3b
Snx3 Nsun3 Sf3b6 Golga7 Large2 Polr1b Elac1 Lrsam1 Wdr5b Wdr53 4933428G20Rik Rdx 4930553M12Rik Ptpdc1 Pitpnm3 Tjap1 Sumf1 Pus1 Kcnj6 Lss Magi3 Vcf2 Plag1 Hhex Ly75
Mettl6 Tarbp2 Heca Pdp2 L3hypdh Hnrnpll Elf3 Smarcd1 Rtn4rl1 Crem Htatsf1 Eif3a Ranbp9 Rabl2 Birc6 Ankdd1b Utp20 Pigq Zscan12 Apod Zbtb49 Sfr1 Hmbs Heatr1 Pabir2
Zfp280d Zbtb8os Cd300ld3 Ighd1-1 Rcan3 Mrpl19 Ddx1 Zswim4 Scrn1 Kri1 Pias2 Tatdn3 Clybl Piwil4 Krtcap2 Gtf3c4 Rnpc3 Ccdc112 Nedd8 Samm50 B3galt5 Psma2 Tnfrsf13b Noxo1 Sptbn1
Emc4 Rubcnl Fkbpl Trmt61a Ammecr1l Bcl2a1c Podxl Ube3d Ufd1 Kat2b Nipbl Cdc34 Nhlrc2 Hsf5 Polg2 Dok3 Akirin1 Sgce Ccdc34 Itpk1 Kdsr Prrg4 Rcor1 Ppp1r14a Tmem170
Sqor Banp Smim30 Ier3 2610008E11Rik Arglu1 Fem1a Aasdh Heatr3 Evi5l Rnf6 Gpr176 Gimap5 Mcm4 Ppp3ca Prdx6 Fer Nbea Prim1 Gm10699 Rbm15b Pcif1 Rack1 Krit1 Cdc27
Lmtk2 Crybg2 Klhdc8b Ift56 Zcchc8 Slc1a7 Tmem68 Coro7 Cxxc1 Cabyr Pnpla6 Fbxo21 Dnah1 Polk Ccrl2 Atp5me Pan2 Ift74 Glrx3 Tfpt Zranb2 Stx17 Dhcr24 Mettl23 Ipo13
Manea Acaca Hnrnpk Farp2 Pttg1 Mfsd6 Pold3 Fchsd2 H2bl1 Psmb8 Ubiad1 Crtap Zbtb2 Atp5if1 C1qbp Rcl1 Taldo1 Mtmr7 Dpcd Pank2 Anapc15 Hook3 Ift52 Tecpr1 Kctd18
